abnormal G1 to G0 transition
Schizosaccharomyces pombe, PomBase single-locus phenotype annotations

A cellular process phenotype in which the G1 to G0 transition is abnormal.

Identifier: FYPO:0000427
Synonyms: abnormal establishment of cell quiescence; abnormal G1/G0 transition
Parent terms: is a regulation phenotype
Child terms with annotated genes: abolished entry into G0 (1); abolished cell division prior to G0 entry (3); single cell division prior to G0 entry (3)

Genes whose perturbation gives this phenotype (51):
- cdt2 (WD repeat protein Cdt2): cdt2delta (deletion, Flow cytometry data) PMID:33260998
- sam1 (S-adenosylmethionine synthetase): sam1-1 (amino_acid_mutation, Not assayed or wild type, Flow cytometry data) PMID:30240645
- dsk1 (SR protein-specific kinase Dsk1): dsk1delta (deletion, Flow cytometry data) PMID:33260998
- ubi1 (ubiquitin-60S ribosomal protein L40 fusion protein): ubi1delta (deletion, Flow cytometry data) PMID:33260998
- pmt3 (small ubiquitin-like modifier pmt3): pmt3delta (deletion, Flow cytometry data) PMID:33260998
- sgf11 (SAGA complex deubiquitinating submodule subunit Sgf11): sgf11delta (deletion, Flow cytometry data) PMID:33260998
- fft3 (protein Fft3): fft3delta (deletion, Flow cytometry data) PMID:33260998
- yox1 (MBF complex corepressor Yox1): yox1delta (deletion, Flow cytometry data) PMID:33260998
- igo1 (serine/threonine protein phosphatase inhibitor Igo1): igo1delta (deletion, Flow cytometry data) PMID:33260998
- ubi4 (ubiquitin): ubi4delta (deletion, Flow cytometry data) PMID:33260998
- set1 (histone H3-K4 methyltransferase Set1): set1delta (deletion, Flow cytometry data) PMID:33260998
- png1 (chromatin modification-related protein): png1delta (deletion, Flow cytometry data) PMID:33260998
- cdr2 (serine/threonine protein kinase Cdr2): cdr2delta (deletion, Flow cytometry data) PMID:33260998
- tfg3 (TFIID, TFIIF, Ino80, SWI/SNF, and NuA4 complex YEATS family subunit Tfg3): tfg3delta (deletion, Flow cytometry data) PMID:33260998
- pht1 (histone H2A.Z-like protein Pht1): pht1delta (deletion, Flow cytometry data) PMID:33260998
- tra1 (SAGA complex, phosphatidylinositol pseudokinase subunit Tra1): tra1delta (deletion, Flow cytometry data) PMID:33260998
- git1 (C2 domain protein Git1): git1delta (deletion, Flow cytometry data) PMID:33260998
- spf1 (Set1C PHD finger subunit Spf1): spf1delta (deletion, Flow cytometry data) PMID:33260998
- nrl1 (NRDE-2 family protein): nrl1delta (deletion, Flow cytometry data) PMID:33260998
- swi3 (replication fork protection complex subunit Swi3): swi3delta (deletion, Flow cytometry data) PMID:33260998
- rnf170 (ubiquitin-protein ligase E3): rnf170delta (deletion, Flow cytometry data) PMID:33260998
- snf5 (SWI/SNF complex subunit Snf5): snf5delta (deletion, Flow cytometry data) PMID:33260998
- arb1 (argonaute inhibitor protein 1): arb1delta (deletion, Flow cytometry data) PMID:33260998
- dcr1 (dicer): dcr1-5 (amino_acid_mutation, Not assayed or wild type, microscopy) PMID:27738016; dcr1delta (deletion, microscopy) PMID:27738016; dcr1delta (deletion, microscopy) PMID:35194019
- mhf2 (FANCM-MHF complex subunit Mhf2): mhf2delta (deletion, Flow cytometry data) PMID:33260998
- SPOM_SPAC16E8.13 (ubiquitin-protein ligase E3): SPAC16E8.13delta (deletion, Flow cytometry data) PMID:33260998
- swd3 (Set1C complex WD repeat protein Swd3): swd3delta (deletion, Flow cytometry data) PMID:33260998
- brl1 (histone H2B-K119 ubiquitin ligase complex (HULC) subunit, ubiquitin-protein ligase E3 Brl1): brl1delta (deletion, Flow cytometry data) PMID:33260998
- reb1 (RNA polymerase I transcription termination factor/ RNA polymerase II transcription factor Reb1): reb1delta (deletion, Flow cytometry data) PMID:33260998
- ccq1 (shelterin complex HEAT repeat subunit Ccq1): ccq1delta (deletion, Flow cytometry data) PMID:33260998
- ies6 (Ino80 complex subunit Les6): ies6delta (deletion, Flow cytometry data) PMID:33260998
- csn2 (COP9/signalosome complex subunit Csn2): csn2delta (deletion, Flow cytometry data) PMID:33260998
- rdp1 (RNA-directed RNA polymerase (RDRC) Rdp1): rdp1delta (deletion, microscopy) PMID:27738016
- sfp1 (transcription factor Sfp1): sfp1delta (deletion, Flow cytometry data) PMID:33260998
- dad1 (DASH complex subunit Dad1): dad1delta (deletion, Flow cytometry data) PMID:33260998
- ssp2 (AMP-activated serine/threonine-protein kinase catalytic subunit Ssp2): ssp2delta (deletion, Flow cytometry data) PMID:33260998
- atg17 (autophagy-associated protein kinase activator Atg17): atg17delta (deletion, Flow cytometry data) PMID:33260998
- ubp8 (SAGA complex ubiquitin Ubp8): ubp8delta (deletion, Flow cytometry data) PMID:33260998
- rad51 (RecA family recombinase RAD51): rad51delta (deletion, Flow cytometry data) PMID:33260998
- swd1 (Set1C complex subunit Swd1): swd1delta (deletion, Flow cytometry data) PMID:33260998
- SPOM_SPBC19G7.04 (protein-DNA covalent cross-linking repair protein): SPBC19G7.04delta (deletion, Flow cytometry data) PMID:33260998
- snt1 (Set3 complex SANT/Myb domain subunit Snt1): snt1delta (deletion, Flow cytometry data) PMID:33260998
- cyp9 (cyclophilin family peptidyl-prolyl cis-trans isomerase Cyp9): cyp9delta (deletion, Flow cytometry data) PMID:33260998
- rad50 (DNA repair protein Rad50): rad50delta (deletion, Flow cytometry data) PMID:33260998
- nto1 (histone acetyltransferase complex subunit Nto1): nto1delta (deletion, Flow cytometry data) PMID:33260998
- mhf1 (protein mhf1): mhf1delta (deletion, Flow cytometry data) PMID:33260998
- cfh1 (chitin synthase regulatory factor-like Chr3): cfh1delta (deletion, Flow cytometry data) PMID:33260998
- cay1 (cactin): cay1delta (deletion, Flow cytometry data) PMID:33260998
- spc34 (DASH complex subunit Spc34): spc34delta (deletion, Flow cytometry data) PMID:33260998
- dad5 (DASH complex subunit Dad5): dad5delta (deletion, Flow cytometry data) PMID:33260998
- ago1 (argonaute): ago1delta (deletion, microscopy) PMID:27738016

Further genes annotated to more specific terms (7):
- atf1 (Atf-CREB family transcription factor Atf1)
- cwh43 (glycosylceramide biosynthesis protein)
- myo1 (myosin I myo1)
- rpn12 (proteasome regulatory particle lid subunit RPN12)
- vam6 (guanyl-nucleotide exchange factor Vam6)
- vps11 (HOPs complex subunit Pep5/Vps11)
- ypt5 (GTPase Ypt5)
